heme metabolic process
Macaca mulatta, Gene Ontology annotations

The chemical reactions and pathways involving heme, any compound of iron complexed in a porphyrin (tetrapyrrole) ring.

Identifier: GO:0042168
Synonyms: haem metabolic process; haem metabolism; heme metabolism
Parent terms: is a porphyrin-containing compound metabolic process; is a pigment metabolic process
Child terms with annotated genes: heme biosynthetic process (18); heme oxidation (2); heme catabolic process (8)
Aspect: biological process
Evidence codes: IBA biological aspect of ancestor

Genes annotated directly (1):
- HPX (hemopexin): involved in, IBA

Further genes annotated to more specific terms (26):
ABCB10, ABCC2, ALAD, ALAS1, ALAS2, ATP5IF1, BLVRA, BLVRB, COX10, COX15, CPOX, FECH, FLVCR1, FXN, HMBS, HMOX1, HMOX2, LOC702608, PGRMC1, PPOX, SLCO1B1, SLCO1B3, TMEM14B, UGT1A1, UROD,
UROS
